Organism: Mus musculus
Source: Gene Ontology annotations
Aspect: molecular function
Evidence codes: IBA biological aspect of ancestor; IDA direct assay; IEA electronic annotation; ISO sequence orthology

Genes annotated directly (2):
- Il6ra (interleukin 6 receptor, alpha): enables, IDA PMID:1312474; IBA; ISO
- Il6st (interleukin 6 signal transducer): contributes to, IBA; IEA; ISO

GO term: interleukin-6 binding
Binding to interleukin-6.
Identifier: GO:0019981
Synonyms: IL-6 binding
Parent terms: is a growth factor binding; is a cytokine binding
